# negative regulation of leukocyte apoptotic process (GO:2000107)

Organism: Homo sapiens
Source: miEAA, GO Annotations indirect mature

microRNAs (4):
- hsa-miR-126-3p
- hsa-miR-16-5p
- hsa-miR-335-5p
- hsa-miR-484
